# Corneal pannus

Organism: Homo sapiens
Source: Enrichr library DisGeNET
Set type: genes associated with a disease
Resource: https://www.disgenet.org

Genes (19):
- TIMP3 (TIMP metallopeptidase inhibitor 3)
- TNFSF10 (TNF superfamily member 10)
- IL17B (interleukin 17B)
- MMP9 (matrix metallopeptidase 9)
- MMP3 (matrix metallopeptidase 3)
- PAX6 (paired box 6)
- MMP2 (matrix metallopeptidase 2)
- MMP14 (matrix metallopeptidase 14)
- TIMP2 (TIMP metallopeptidase inhibitor 2)
- IL1A (interleukin 1 alpha)
- TRAP
- IL1B (interleukin 1 beta)
- FGF2 (fibroblast growth factor 2)
- IL22 (interleukin 22)
- MMP13 (matrix metallopeptidase 13)
- TNF (tumor necrosis factor)
- NOS2 (nitric oxide synthase 2)
- MTG1 (mitochondrial ribosome associated GTPase 1)
- VEGFA (vascular endothelial growth factor A)
